# synaptic membrane

Organism: Homo sapiens
Source: Harmonizome dataset GO Cellular Component Annotations 2015
Set type: cellular component

A specialized area of membrane on either the presynaptic or the postsynaptic side of a synapse, the junction between a nerve fiber of one neuron and another neuron or muscle fiber or glial cell. (Gene Ontology, GO_0097060)

Genes (242):
ABI1, ADGRL1, ADORA1, ANK1, ANK2, ANK3, ANKS1B, ARC, ARF1, ARHGAP32, ARRB2, ATAD1, BCR, CABP1, CACNG5, CACNG8, CADPS2, CAMK2A, CAMK2N1, CASK, CBLN1, CDK5, CHRM1, CHRM2, CHRM3,
CHRM4, CHRM5, CHRNA1, CHRNA10, CHRNA2, CHRNA3, CHRNA4, CHRNA5, CHRNA6, CHRNA9, CHRNB1, CHRNB2, CHRNB3, CHRNB4, CHRND, CHRNE, CHRNG, CLSTN1, CLSTN2, CLSTN3, CNIH2, CNIH3, CNKSR2, CNTNAP4, COMT,
CPEB1, DAG1, DENND1A, DISC1, DLG1, DLG2, DLG3, DLG4, DLGAP1, DLGAP2, DLGAP3, DMD, DNAJA3, DNM2, DTNBP1, EPHA4, EPHA7, ERC1, ERC2, F2R, FAIM2, FBXO45, FOSL1, GABBR1, GABBR2,
GABRA1, GABRA2, GABRA3, GABRA4, GABRA5, GABRA6, GABRB1, GABRB2, GABRB3, GABRD, GABRE, GABRG1, GABRG2, GABRG3, GABRP, GABRQ, GABRR1, GABRR2, GABRR3, GAD2, GLRA1, GLRA2, GLRA3, GLRA4, GLRB,
GOPC, GPER1, GPHN, GRIA1, GRIA2, GRIA3, GRIA4, GRID1, GRID2, GRID2IP, GRIK1, GRIK2, GRIK3, GRIK4, GRIK5, GRIN1, GRIN2A, GRIN2B, GRIN2C, GRIN2D, GRIN3A, GRIN3B, GRIP1, GRM2, GRM3,
GRM4, GRM6, GRM7, GRM8, HOMER1, HOMER2, HOMER3, HTR3A, HTR3B, IL1RAPL1, IQSEC3, ITGA3, ITGB1, KCNA1, KCNA2, KCNB1, KCNC2, KCND2, KCNJ4, KCTD12, KCTD16, KCTD8, KLHL17, L1CAM, LIN7A,
LIN7B, LIN7C, LRFN1, LRFN2, LRFN3, LRP4, LRRC4, LRRC4B, LRRC4C, LRRC7, LRRTM1, LRRTM2, LRRTM3, LRRTM4, LZTS1, LZTS3, MAGEE1, MINK1, MPDZ, MPP4, MTMR2, MUSK, NCS1, NDUFS7, NECTIN1,
NECTIN3, NETO1, NEURL1, NIPSNAP1, NLGN1, NLGN2, NLGN4X, NLGN4Y, NPTN, NRXN1, NSG1, NSMF, NTRK2, OPRD1, P2RX1, P2RX2, P2RY1, PCDH8, PDE2A, PDLIM5, PI4K2A, PICALM, PICK1, PJA2, PRKCG,
PRR7, PSD3, PTEN, RAPSN, RGS14, RIMS1, RIMS2, RIMS4, RUSC1, SCRIB, SEMA4C, SEMA4F, SH2D5, SHANK1, SHANK2, SHANK3, SHC4, SIPA1L1, SNAP25, SNCAIP, SNPH, SNTA1, SRCIN1, SRGAP2, SRPX2,
SSPN, STRN, SYDE1, SYNDIG1, SYNE1, SYNPO, SYP, SYT1, TAMALIN, TANC1, TMEM240, TRPV1, UNC13A, UNC13C, UTRN, ZC4H2, ZNRF2

Link: http://amigo.geneontology.org/amigo/term/GO:0097060
